19695104-AF2
Homo sapiens, Harmonizome dataset GeneSigDB Published Gene Signatures

Study: PMID:19695104
Link: http://genesigdb.org/genesigdb/signaturedetail.jsp?signatureId=19695104-AF2
Set type: PubMedID
Association: gene-PubMedID associations by PubMedID of publication reporting gene signature
Measurement: association by data aggregation

Genes (69):
- ESR1 (estrogen receptor 1)
- CDKN2B (cyclin dependent kinase inhibitor 2B)
- SAE1 (SUMO1 activating enzyme subunit 1)
- CDKN2A (cyclin dependent kinase inhibitor 2A)
- CDK4 (cyclin dependent kinase 4)
- FANCG (FA complementation group G)
- BRCA1 (BRCA1 DNA repair associated)
- PRKDC (protein kinase, DNA-activated, catalytic subunit)
- RPS6KA1 (ribosomal protein S6 kinase A1)
- NECAB3 (N-terminal EF-hand calcium binding protein 3)
- SMURF1 (SMAD specific E3 ubiquitin protein ligase 1)
- CUL1 (cullin 1)
- FANCC (FA complementation group C)
- TFDP1 (transcription factor Dp-1)
- YWHAQ (tyrosine 3-monooxygenase/tryptophan 5-monooxygenase activation protein theta)
- MAN2A2 (mannosidase alpha class 2A member 2)
- FANCA (FA complementation group A)
- ATR (ATR checkpoint kinase)
- SFN (stratifin)
- SEC61A1 (SEC61 translocon subunit alpha 1)
- HDAC9 (histone deacetylase 9)
- CDK1 (cyclin dependent kinase 1)
- RBX1 (ring-box 1)
- SKP1 (S-phase kinase associated protein 1)
- TRIM25 (tripartite motif containing 25)
- CCNA1 (cyclin A1)
- SKP2 (S-phase kinase associated protein 2)
- CHEK2 (checkpoint kinase 2)
- CDKN1B (cyclin dependent kinase inhibitor 1B)
- MTTP (microsomal triglyceride transfer protein)
- WEE1 (WEE1 G2 checkpoint kinase)
- CCND1 (cyclin D1)
- CANX (calnexin)
- FANCF (FA complementation group F)
- CDK6 (cyclin dependent kinase 6)
- CDKN2D (cyclin dependent kinase inhibitor 2D)
- CCNE1 (cyclin E1)
- CDC34 (cell division cycle 34, ubiquitin conjugating enzyme)
- TGFB1 (transforming growth factor beta 1)
- RB1 (RB transcriptional corepressor 1)
- FANCE (FA complementation group E)
- GSK3B (glycogen synthase kinase 3 beta)
- SMAD3 (SMAD family member 3)
- YWHAH (tyrosine 3-monooxygenase/tryptophan 5-monooxygenase activation protein eta)
- UGGT1 (UDP-glucose glycoprotein glucosyltransferase 1)
- EP300 (EP300 lysine acetyltransferase)
- ZNF276 (zinc finger protein 276)
- EDEM1 (ER degradation enhancing alpha-mannosidase like protein 1)
- CDK2 (cyclin dependent kinase 2)
- UBE2I (ubiquitin conjugating enzyme E2 I)
- MYT1 (myelin transcription factor 1)
- MDM2 (MDM2 proto-oncogene)
- FBXO2 (F-box protein 2)
- CDC25A (cell division cycle 25A)
- CCNB2 (cyclin B2)
- DHFR (dihydrofolate reductase)
- PCMTD2 (protein-L-isoaspartate (D-aspartate) O-methyltransferase domain containing 2)
- GANAB (glucosidase II alpha subunit)
- ELAC1 (elaC ribonuclease Z 1)
- CDKN1A (cyclin dependent kinase inhibitor 1A)
- TP53 (tumor protein p53)
- CHEK1 (checkpoint kinase 1)
- PLK1 (polo like kinase 1)
- GADD45A (growth arrest and DNA damage inducible alpha)
- RASGRF1 (Ras protein specific guanine nucleotide releasing factor 1)
- CCNB1 (cyclin B1)
- LEMD3 (LEM domain containing 3)
- BARD1 (BRCA1 associated RING domain 1)
- MOGS (mannosyl-oligosaccharide glucosidase)
